Curated Gene Ontology annotations of one organism
Evidence codes: EXP inferred from experiment

extracellular region (cellular component, GO:0005576)
- A0A059T2H4 (DELTA-miturgitoxin-Cp2a): located in, EXP PMID:24717175
- C0HKG4 (Toxin CpTx-4a): located in, EXP PMID:24717175
- W5U5X5 (DELTA-miturgitoxin-Cp3a): located in, EXP PMID:24717175
- C0HKG7 (DELTA-miturgitoxin-Cp1a): located in, EXP PMID:20657014
- C0HKG9 (DELTA-miturgitoxin-Cp1c): located in, EXP PMID:20657014
- C0HKG8 (DELTA-miturgitoxin-Cp1b): located in, EXP PMID:20657014

Organism: Cheiracanthium punctorium
